GO term: RSC-type complex
Species: Sus scrofa
Database: Gene Ontology annotations
Description: A SWI/SNF-type complex that contains a bromodomain containing-protein, such as yeast Rsc1 or Rsc4 or mammalian PB1/BAF180. The RSC complex is generally recruited to RNA polymerase III promoters and is specifically recruited to RNA polymerase II promoters by transcriptional activators and repressors; it is also involved in non-homologous end joining.
Identifier: GO:0016586
Synonyms: PBAF complex; Polybromo- and BAF containing complex; SWI/SNF complex B
Parent terms: is a SWI/SNF superfamily-type complex
Aspect: cellular component
Evidence codes: IBA biological aspect of ancestor; IEA electronic annotation

Genes annotated directly (2):
- A0A8D1A1R6: part of, IEA
- PBRM1 (polybromo 1): part of, IEA; IBA
